GRB2 messenger RNA (GRB2 mRNA)
Therapeutic Target Database, clinical trial target

Gene: GRB2
Synonyms: SH2/SH3 adapter GRB2 (mRNA); Protein Ash (mRNA); Growth factor receptor-bound protein 2 (mRNA); Adapter protein GRB2 (mRNA); ASH (mRNA)
Class: mRNA target
Function: Adapter protein that provides a critical link between cell surface growth factor receptors and the Ras signaling pathway.

Drugs by highest clinical status
Phase 2: BP-100-1-01 (modulator)
